PMC2174913__F2
Homo sapiens, Harmonizome dataset PFOCR Pathway Figure Associations 2024

Checkpoints activated upon rereplication (Pathway Figure Optical Character Recognition, )

Study: PMC2174913
Link: https://pfocr.wikipathways.org/figures/PMC2174913__F2.html
Set type: pathway
Association: protein-pathway associations extracted from figures in published literature
Measurement: association by literature curation

Genes (9):
- ATM (ATM serine/threonine kinase)
- ATR (ATR checkpoint kinase)
- ATRIP (ATR interacting protein)
- BRCA1 (BRCA1 DNA repair associated)
- CDC25C (cell division cycle 25C)
- CDK1 (cyclin dependent kinase 1)
- CDK2 (cyclin dependent kinase 2)
- FANCD2 (FA complementation group D2)
- RAD17 (RAD17 checkpoint clamp loader component)
